purine-containing compound salvage
Mus musculus, Gene Ontology annotations

Any process that generates a purine-containing compound, any nucleobase, nucleoside, nucleotide or nucleic acid that contains a purine base, from derivatives of them without de novo synthesis.

Identifier: GO:0043101
Parent terms: is a metabolic compound salvage; is a purine-containing compound biosynthetic process
Child terms with annotated genes: purine ribonucleoside salvage (4); purine nucleotide salvage (27); purine nucleobase salvage (3)
Aspect: biological process
Evidence codes: ISO sequence orthology

Genes annotated directly (2):
- Pnp (purine-nucleoside phosphorylase): involved in, ISO
- Pnp2 (purine-nucleoside phosphorylase 2): involved in, ISO

Further genes annotated to more specific terms (27):
- Ampd3 (adenosine monophosphate deaminase 3)
- Adsl (adenylosuccinate lyase)
- Dck (deoxycytidine kinase)
- Dguok (deoxyguanosine kinase)
- Adk (adenosine kinase)
- Nmnat1 (nicotinamide nucleotide adenylyltransferase 1)
- Naprt (nicotinate phosphoribosyltransferase)
- Ampd1 (adenosine monophosphate deaminase 1)
- Pgm2 (phosphoglucomutase 2)
- Slc25a51 (solute carrier family 25, member 51)
- Nmrk2 (nicotinamide riboside kinase 2)
- Nmnat2 (nicotinamide nucleotide adenylyltransferase 2)
- Gmps (guanine monophosphate synthetase)
- Hprt1 (hypoxanthine phosphoribosyltransferase 1)
- Nampt (nicotinamide phosphoribosyltransferase)
- Nadsyn1 (NAD synthetase 1)
- Aprt (adenine phosphoribosyl transferase)
- Impdh1 (inosine monophosphate dehydrogenase 1)
- Ampd2 (adenosine monophosphate deaminase 2)
- Gmpr2 (guanosine monophosphate reductase 2)
- Nmrk1 (nicotinamide riboside kinase 1)
- Gmpr (guanosine monophosphate reductase)
- Adss2 (adenylosuccinate synthase 2)
- Ada (adenosine deaminase)
- Impdh2 (inosine monophosphate dehydrogenase 2)
- Nmnat3 (nicotinamide nucleotide adenylyltransferase 3)
- Adss1 (adenylosuccinate synthase 1)
